Organism: Homo sapiens
Source: miEAA, NPInter mature

microRNAs (60):
- hsa-miR-103a-2-5p
- hsa-miR-107
- hsa-miR-1226-3p
- hsa-miR-1267
- hsa-miR-1269a
- hsa-miR-128-3p
- hsa-miR-129-5p
- hsa-miR-140-3p
- hsa-miR-141-3p
- hsa-miR-15a-3p
- hsa-miR-15b-3p
- hsa-miR-16-1-3p
- hsa-miR-1913
- hsa-miR-192-3p
- hsa-miR-195-3p
- hsa-miR-196b-3p
- hsa-miR-197-3p
- hsa-miR-1972
- hsa-miR-200a-3p
- hsa-miR-202-3p
- hsa-miR-216b-5p
- hsa-miR-22-3p
- hsa-miR-221-3p
- hsa-miR-2276-3p
- hsa-miR-27b-3p
- hsa-miR-3155a
- hsa-miR-3156-5p
- hsa-miR-3166
- hsa-miR-3175
- hsa-miR-324-3p
- hsa-miR-325
- hsa-miR-326
- hsa-miR-330-3p
- hsa-miR-339-3p
- hsa-miR-33b-3p
- hsa-miR-371a-3p
- hsa-miR-412-3p
- hsa-miR-424-3p
- hsa-miR-4278
- hsa-miR-4282
- hsa-miR-4310
- hsa-miR-450b-3p
- hsa-miR-455-3p
- hsa-miR-484
- hsa-miR-497-3p
- hsa-miR-507
- hsa-miR-512-3p
- hsa-miR-513a-3p
- hsa-miR-515-3p
- hsa-miR-516a-3p
- hsa-miR-516b-3p
- hsa-miR-519e-3p
- hsa-miR-550a-5p
- hsa-miR-556-3p
- hsa-miR-557
- hsa-miR-558
- hsa-miR-630
- hsa-miR-651-5p
- hsa-miR-767-3p
- hsa-miR-9-3p

microRNA set: PLD1
